H2AZ1-DT
Homo sapiens, Enrichr library lncHUB lncRNA Co-Expression

Set type: genes whose expression correlates most with the named gene across public RNA-seq samples
Resource: https://amp.pharm.mssm.edu/lnchub/

Genes (100):
- CKS2 (CDC28 protein kinase regulatory subunit 2)
- KIF2C (kinesin family member 2C)
- OIP5 (Opa interacting protein 5)
- RAD51 (RAD51 recombinase)
- NUF2 (NUF2 component of NDC80 kinetochore complex)
- CDCA8 (cell division cycle associated 8)
- E2F1 (E2F transcription factor 1)
- PCLAF (PCNA clamp associated factor)
- PLK1 (polo like kinase 1)
- FANCG (FA complementation group G)
- CENPH (centromere protein H)
- CCNF (cyclin F)
- NUSAP1 (nucleolar and spindle associated protein 1)
- NCAPH (non-SMC condensin I complex subunit H)
- POLD1 (DNA polymerase delta 1, catalytic subunit)
- TRAIP (TRAF interacting protein)
- TPX2 (TPX2 microtubule nucleation factor)
- KIF4B (kinesin family member 4B)
- LIG1 (DNA ligase 1)
- EXO1 (exonuclease 1)
- PCNA (proliferating cell nuclear antigen)
- HJURP (Holliday junction recognition protein)
- VRK1 (VRK serine/threonine kinase 1)
- CENPA (centromere protein A)
- SUV39H1 (SUV39H1 histone lysine methyltransferase)
- CENPM (centromere protein M)
- KIF18B (kinesin family member 18B)
- EXOSC9 (exosome component 9)
- UBE2T (ubiquitin conjugating enzyme E2 T)
- TYMS (thymidylate synthetase)
- POLA2 (DNA polymerase alpha 2, accessory subunit)
- H2AZ1 (H2A.Z variant histone 1)
- MCM5 (minichromosome maintenance complex component 5)
- CENPU (centromere protein U)
- MAD2L1 (mitotic arrest deficient 2 like 1)
- BIRC5 (baculoviral IAP repeat containing 5)
- NCAPG2 (non-SMC condensin II complex subunit G2)
- CDCA5 (cell division cycle associated 5)
- POC1A (POC1 centriolar protein A)
- CCNA2 (cyclin A2)
- AURKB (aurora kinase B)
- MCM6 (minichromosome maintenance complex component 6)
- EZH2 (enhancer of zeste 2 polycomb repressive complex 2 subunit)
- ASF1B (anti-silencing function 1B histone chaperone)
- PHF5A (PHD finger protein 5A)
- KIF23 (kinesin family member 23)
- TEDC2 (tubulin epsilon and delta complex 2)
- INCENP (inner centromere protein)
- CDC25C (cell division cycle 25C)
- KIF20A (kinesin family member 20A)
- GINS1 (GINS complex subunit 1)
- NCAPG (non-SMC condensin I complex subunit G)
- MND1 (meiotic nuclear divisions 1)
- MCM3 (minichromosome maintenance complex component 3)
- RNASEH2A (ribonuclease H2 subunit A)
- PTTG1 (PTTG1 regulator of sister chromatid separation, securin)
- PBK (PDZ binding kinase)
- RFC2 (replication factor C subunit 2)
- PLK4 (polo like kinase 4)
- DTYMK (deoxythymidylate kinase)
- ORC6 (origin recognition complex subunit 6)
- ALYREF (Aly/REF export factor)
- FANCI (FA complementation group I)
- KPNA2 (karyopherin subunit alpha 2)
- MCM2 (minichromosome maintenance complex component 2)
- PRC1 (protein regulator of cytokinesis 1)
- GAR1 (GAR1 ribonucleoprotein)
- TUBG1 (tubulin gamma 1)
- RAN (RAN, member RAS oncogene family)
- ZWINT (ZW10 interacting kinetochore protein)
- CDC20 (cell division cycle 20)
- TK1 (thymidine kinase 1)
- CDC45 (cell division cycle 45)
- LMNB1 (lamin B1)
- RAD54L (RAD54 like)
- SKA1 (spindle and kinetochore associated complex subunit 1)
- NDC80 (NDC80 kinetochore complex component)
- CHAF1A (chromatin assembly factor 1 subunit A)
- CHAF1B (chromatin assembly factor 1 subunit B)
- FEN1 (flap structure-specific endonuclease 1)
- LRR1 (leucine rich repeat protein 1)
- CCNB2 (cyclin B2)
- DLGAP5 (DLG associated protein 5)
- CDKN3 (cyclin dependent kinase inhibitor 3)
- CCNB1 (cyclin B1)
- KIF4A (kinesin family member 4A)
- ATAD3A (ATPase family AAA domain containing 3A)
- CDT1 (chromatin licensing and DNA replication factor 1)
- MELK (maternal embryonic leucine zipper kinase)
- SHCBP1 (SHC binding and spindle associated 1)
- KIFC1 (kinesin family member C1)
- GINS2 (GINS complex subunit 2)
- GTSE1 (G2 and S-phase expressed 1)
- SPC25 (SPC25 component of NDC80 kinetochore complex)
- BUB1 (BUB1 mitotic checkpoint serine/threonine kinase)
- TUBA1B (tubulin alpha 1b)
- CDK1 (cyclin dependent kinase 1)
- WDR76 (WD repeat domain 76)
- RRM2 (ribonucleotide reductase regulatory subunit M2)
- PIMREG (PICALM interacting mitotic regulator)
